# PD218004

Organism: Homo sapiens
Source: Probes & Drugs

Targets (6):
- ALDH1A1 (aldehyde dehydrogenase 1 family member A1): biochemical pActivity 4.4
- BLANDM-1: biochemical pActivity 6.29
- FBXO3 (F-box protein 3): biochemical pActivity 4.8
- FFP: biochemical pActivity 4.7
- RORC (RAR related orphan receptor C): biochemical pActivity 4.85
- TGR: biochemical pActivity 4.45
